Organism: Homo sapiens
Source: Harmonizome dataset HPO Gene-Disease Associations
Set type: phenotype
Association: gene-phenotype associations by mapping disease genes to disease phenotypes
Measurement: association by data aggregation

Genes (88):
ABCA4, AIPL1, ANTXR1, ARL2BP, ARL6, BEST1, CA4, CDHR1, CEP290, CERKL, CFAP418, CHRDL1, CLRN1, CNGA1, CNGB1, COL3A1, CRB1, CRX, DCN, DHDDS, EYS, FAM161A, FSCN2, GDF6, GUCA1B,
GUCY2D, HRAS, IDH3B, IMPDH1, IMPG2, IQCB1, KCNJ13, KERA, KIZ, KLHL7, LCA5, LMX1B, LRAT, MAK, MERTK, NEK2, NMNAT1, NR2E3, NRL, OFD1, PCARE, PDE6A, PDE6B, PDE6G, PIEZO2,
PLOD1, PRCD, PRDM5, PROM1, PRPF3, PRPF31, PRPF4, PRPF6, PRPF8, PRPH2, RBP3, RD3, RDH12, RGR, RHO, RLBP1, ROM1, RP1, RP2, RP9, RPE65, RPGR, RPGRIP1, SAG, SEMA4A,
SLC2A10, SLC7A14, SNRNP200, SPATA7, TNXB, TOPORS, TTC8, TUB, TULP1, USH2A, VSX1, ZNF469, ZNF513

Set: abnormality of corneal thickness
An abnormal anteroposterior thickness of the cornea. (Human Phenotype Ontology, HP_0011486)
Link: http://compbio.charite.de/hpoweb/showterm?id=HP:0011486
